Disease: alopecia-mental retardation syndrome 1
Species: Xenopus tropicalis
Database: Alliance of Genome Resources disease annotations
Description: An alopecia-mental retardation syndrome that has material basis in homozygous mutation in the AHSG gene on chromosome 3q27.
Identifier: DOID:0080628
Synonyms: AHSG-RELATED CONDITION; alopecia-intellectual disability syndrome 1; AMR Syndrome; APMR1
Parent terms: is a autosomal recessive disease; is a alopecia-mental retardation syndrome
Evidence codes: IEA electronic annotation

Associated genes (1):
- ahsg (alpha-2-HS-glycoprotein): implicated via orthology, IEA based on AHSG (Hsa)
